Organism: Homo sapiens
Source: Harmonizome dataset Phosphosite Textmining Biological Term Annotations
Set type: biological term
Association: protein-biological term associations by occurrence of biological term in abstracts of publications describing phosphosite on protein
Measurement: association by text-mining

Genes (229):
C2CD5, PDPK1, MAPT, EZR, ARHGDIA, DAB1, CD226, PRKD1, AQP4, ASIC1, GSK3B, SIK2, FASN, SKAP1, LTA4H, YWHAB, AKT1, L1CAM, KCNMA1, ABCA1, PCYT1A, PXN, STAR, PITPNC1, MAPK3,
CYTH2, PTK2, NR1H3, ATP2B2, OSBP, NR1H4, PHB1, PKD2, PI4KB, CREB1, FOXA2, ITGB4, TH, ITPR1, WIPF1, DGKD, CD247, APOE, MYL9, MAPK14, STX1A, PIP5K1B, PIKFYVE, IL6ST, PIK3R2,
SLC12A5, PPARG, PTEN, ACACA, PRKAA2, PLSCR1, STAT5A, PAG1, TBC1D4, STARD10, NDRG1, YWHAH, PTPRA, NFE2L2, CSK, RPS6, ABL1, SLC6A2, EGFR, LCK, FOXO1, ANXA1, PICK1, TRPV4, BTK,
BRSK1, STAT1, VASP, ENSA, NR2C2, DGKA, PIK3CG, ACADVL, FOXO3, ECT2, ATF1, PDGFRB, HIP1, SPTAN1, PIK3R1, VCL, MAPK8, CD5, CAMK2A, GHRL, SPHK2, PRKCZ, CRK, G3BP1, GRIA2,
TP53, EIF4G1, CTNNB1, CAV2, IRS1, MTMR2, AMPH, FYN, ACACB, BAD, PLIN1, RAF1, PACSIN1, ITPR2, TRPV1, ADD1, EIF4EBP1, SIK1, AKT3, SGK3, PIP5K1C, PLCG1, RET, TSC2, CERT1,
BECN1, CBLB, CD1D, SREBF2, SRC, NOS3, PPP1R12A, RELA, TNNI3, KRT8, OSBPL9, GCSAM, STK11, DNM1, SDC1, KIDINS220, PTPN7, G6PC1, MBP, CYBA, CFL1, RYR2, CERK, CARD11, KCNQ2,
CAV1, PITPNM1, KCNK3, ANXA2, H2AX, PIK3CD, MAPK1, PRKAA1, MME, PAK1, CEBPB, LAT, PRKAR2A, LIPE, ACLY, ZAP70, SREBF1, CAVIN1, TPM1, CANX, SDC4, AR, RUFY1, KCNK2, PTPN11,
NFKBIA, OPRM1, DGKK, CD19, CDCP1, PRKCD, HCLS1, SPHK1, CHUK, STAT3, PRKCA, GSK3A, KRT18, PIK3CB, RHOQ, PRKCB, LYN, APOL1, SNCA, FXYD1, NR3C1, SH3BP2, MTOR, CLNS1A, ALOX5,
DAPP1, CEBPA, CHN2, RPS6KA3, PITPNB, FGFBP1, PPARGC1A, PIP4K2A, CDK5, RYR1, CSF1R, PRKAR2B, RPS6KB1, CAMK1, PLD1, LIFR, EIF2S1, PTPN6, LCP2, PLA2G4A, PFN1, PPARA, PFKFB2, INSR, NGFR,
LIME1, PRKACA, PTPN1, PRKCE

Gene set: lipid
'Lipids' is a loosely defined term for substances of biological origin that are soluble in nonpolar solvents. They consist of saponifiable lipids, such as glycerides (fats and oils) and phospholipids, as well as nonsaponifiable lipids, principally steroids. (Chemical Entities of Biological Interest Ontology, CHEBI_18059)
